Organism: Canis lupus familiaris
Source: Gene Ontology annotations
Aspect: biological process
Evidence codes: IBA biological aspect of ancestor; IEA electronic annotation

Genes annotated directly (1):
- CDC45 (cell division cycle 45): involved in, IBA; IEA

GO term: mitotic DNA replication preinitiation complex assembly
Any DNA replication preinitiation complex assembly that is involved in mitotic cell cycle.
Identifier: GO:1902977
Synonyms: DNA replication preinitiation complex formation involved in mitotic cell cycle; pre-IC complex assembly involved in mitotic cell cycle
Parent terms: is a DNA replication preinitiation complex assembly; is a mitotic cell cycle process; part of mitotic DNA replication
